GO term: actomyosin contractile ring assembly
Species: Candida albicans SC5314
Database: Gene Ontology annotations
Description: The process of assembly of a ring composed of actin, myosin, and associated proteins that will function in cytokinesis.
Identifier: GO:0000915
Synonyms: contractile ring assembly; cytokinesis, actomyosin contractile ring assembly
Parent terms: is a assembly of actomyosin apparatus involved in cytokinesis; is a actomyosin contractile ring organization
Child terms with annotated genes: mitotic actomyosin contractile ring assembly (9); actomyosin contractile ring assembly actin filament organization (1)
Aspect: biological process
Evidence codes: IBA biological aspect of ancestor; IMP mutant phenotype

Genes annotated directly (4):
- CDC11 (septin): involved in, IBA
- SEP7 (septin): involved in, IBA
- IQG1 (Iqg1p): acts upstream of or within, IMP PMID:18923418
- SPR28 (Spr28p): involved in, IBA

Further genes annotated to more specific terms (8):
- BNR1 (Bnr1p)
- CAALFM_CR01180WA (uncharacterized protein)
- COF1 (cofilin)
- BNI1 (formin)
- MLC1 (Mlc1p)
- WAL1 (actin-binding protein)
- RVS161 (amphiphysin-like protein)
- CAALFM_C401950WA (F-actin-capping protein subunit beta)
